Organism: Rattus norvegicus
Source: Rat Genome Database disease ontology annotations
Evidence codes: ISO sequence orthology

Genes annotated directly (1):
- Aopep (aminopeptidase O): ISO from OMIM; ISO from ClinVar PMID:25741868

Disease: dystonia 31
A dystonia characterized by age at onset ranges from childhood to young adulthood with involuntary muscle twisting movements and postural abnormalities affecting the upper and lower limbs, neck, face, and trunk. Some patients may have orofacial dyskinesia resulting in articulation and swallowing difficulties that has material basis in homozygous or compound heterozygous mutation in the AOPEP gene on chromosome 9q22.
Identifier: DOID:0060938
Synonyms: DYT31; Zech-Boesch syndrome
Parent terms: is a autosomal recessive disease; is a dystonia
